Set: MP_ABSENT_PROAMNIOTIC_CAVITY
Species: Mus musculus
Database: MSigDB 2026.2.Mm, Mammalian Phenotype Ontology
Description: absence of the cavity of the developing embryo that is formed within the epiblast tissue prior to the closing of the proamniotic canal by the amniotic folds
Exact source: MP:0011198

Members (11):
Prmt1, Ppp1r8, Gadd45gip1, Nbn, Sbds, Lims1, Usp7, Hsp90b1, Hnf1b, Zbtb17, Traip
